Set: DLGAP1-AS4
Species: Homo sapiens
Database: Enrichr library lncHUB lncRNA Co-Expression
Set type: genes whose expression correlates most with the named gene across public RNA-seq samples
Resource: https://amp.pharm.mssm.edu/lnchub/

Genes (100):
- ADAM11 (ADAM metallopeptidase domain 11)
- AK5 (adenylate kinase 5)
- ARHGDIG (Rho GDP dissociation inhibitor gamma)
- ATP2B2 (ATPase plasma membrane Ca2+ transporting 2)
- ATP6V1G2 (ATPase H+ transporting V1 subunit G2)
- BSN (bassoon presynaptic cytomatrix protein)
- C11orf87 (chromosome 11 open reading frame 87)
- CA11 (carbonic anhydrase 11 (inactive))
- CABP1 (calcium binding protein 1)
- CACNG3 (calcium voltage-gated channel auxiliary subunit gamma 3)
- CACNG8 (calcium voltage-gated channel auxiliary subunit gamma 8)
- CALM3 (calmodulin 3)
- CAMK2A (calcium/calmodulin dependent protein kinase II alpha)
- CAMKV (CaM kinase like vesicle associated)
- CCK (cholecystokinin)
- CELF5 (CUGBP Elav-like family member 5)
- CHD5 (chromodomain helicase DNA binding protein 5)
- CHN1 (chimerin 1)
- CNKSR2 (connector enhancer of kinase suppressor of Ras 2)
- CREG2 (cellular repressor of E1A stimulated genes 2)
- CYP46A1 (cytochrome P450 family 46 subfamily A member 1)
- DDN (dendrin)
- DIRAS2 (DIRAS family GTPase 2)
- DLG4 (discs large MAGUK scaffold protein 4)
- DNAJC6 (DnaJ heat shock protein family (Hsp40) member C6)
- DNM1 (dynamin 1)
- ELMOD1 (ELMO domain containing 1)
- ENC1 (ectodermal-neural cortex 1)
- ERC2 (ELKS/RAB6-interacting/CAST family member 2)
- FBXL16 (F-box and leucine rich repeat protein 16)
- FRMPD4 (FERM and PDZ domain containing 4)
- GABRA1 (gamma-aminobutyric acid type A receptor subunit alpha1)
- GABRA4 (gamma-aminobutyric acid type A receptor subunit alpha4)
- GNG3 (G protein subunit gamma 3)
- GRIN1 (glutamate ionotropic receptor NMDA type subunit 1)
- GRIN2B (glutamate ionotropic receptor NMDA type subunit 2B)
- GRM3 (glutamate metabotropic receptor 3)
- HIPK4 (homeodomain interacting protein kinase 4)
- HPCAL4 (hippocalcin like 4)
- HTR2A (5-hydroxytryptamine receptor 2A)
- HTR5A (5-hydroxytryptamine receptor 5A)
- JPH3 (junctophilin 3)
- KCNA2 (potassium voltage-gated channel subfamily A member 2)
- KCNC1 (potassium voltage-gated channel subfamily C member 1)
- KCNJ4 (potassium inwardly rectifying channel subfamily J member 4)
- KCNJ9 (potassium inwardly rectifying channel subfamily J member 9)
- KCNS2 (potassium voltage-gated channel modifier subfamily S member 2)
- KCNV1 (potassium voltage-gated channel modifier subfamily V member 1)
- KIAA0513 (KIAA0513)
- KIF5A (kinesin family member 5A)
- MAGEE1 (MAGE family member E1)
- MAP1A (microtubule associated protein 1A)
- MCHR2 (melanin concentrating hormone receptor 2)
- MYT1L (myelin transcription factor 1 like)
- NAPB (NSF attachment protein beta)
- NCDN (neurochondrin)
- NCS1 (neuronal calcium sensor 1)
- NEUROD6 (neuronal differentiation 6)
- NRGN (neurogranin)
- OR14I1 (olfactory receptor family 14 subfamily I member 1)
- PACSIN1 (protein kinase C and casein kinase substrate in neurons 1)
- PHF24 (PHD finger protein 24)
- PHYHIP (phytanoyl-CoA 2-hydroxylase interacting protein)
- PNMA8C (PNMA family member 8C)
- PRKAR1B (protein kinase cAMP-dependent type I regulatory subunit beta)
- PRKCG (protein kinase C gamma)
- PRRT2 (proline rich transmembrane protein 2)
- PTPN5 (protein tyrosine phosphatase non-receptor type 5)
- RAB3A (RAB3A, member RAS oncogene family)
- RAB6B (RAB6B, member RAS oncogene family)
- RBFOX1 (RNA binding fox-1 homolog 1)
- RFPL1 (ret finger protein like 1)
- RGS7BP (regulator of G protein signaling 7 binding protein)
- RIMS3 (regulating synaptic membrane exocytosis 3)
- RTN1 (reticulon 1)
- SCN2A (sodium voltage-gated channel alpha subunit 2)
- SCN2B (sodium voltage-gated channel beta subunit 2)
- SCN8A (sodium voltage-gated channel alpha subunit 8)
- SH3GL2 (SH3 domain containing GRB2 like 2, endophilin A1)
- SLC12A5 (solute carrier family 12 member 5)
- SLC17A7 (solute carrier family 17 member 7)
- SLC1A2 (solute carrier family 1 member 2)
- SLC4A10 (solute carrier family 4 member 10)
- SLC6A7 (solute carrier family 6 member 7)
- SMIM43 (small integral membrane protein 43)
- SNAP25 (synaptosome associated protein 25)
- SNAP91 (synaptosome associated protein 91)
- SNCB (synuclein beta)
- STX1B (syntaxin 1B)
- SULT4A1 (sulfotransferase family 4A member 1)
- SV2B (synaptic vesicle glycoprotein 2B)
- SYN1 (synapsin I)
- SYN2 (synapsin II)
- SYT1 (synaptotagmin 1)
- SYT16 (synaptotagmin 16)
- TAFA1 (TAFA chemokine like family member 1)
- TBR1 (T-box brain transcription factor 1)
- TMEM151B (transmembrane protein 151B)
- TPPP (tubulin polymerization promoting protein)
- VSNL1 (visinin like 1)
